# regulation of myelination

Organism: Bos taurus
Source: Gene Ontology annotations
Aspect: biological process
Evidence codes: IEA electronic annotation; ISS sequence or structural similarity

Any process that modulates the frequency, rate or extent of the formation of a myelin sheath around nerve axons.

Genes annotated directly (2):
- ZPR1 (ZPR1 zinc finger): involved in, ISS
- PTN (pleiotrophin): involved in, ISS

Genes annotated directly: involved in, IEA (5):
KIF14, NCMAP, NKX6-2, SIRT2, TENM4

Further genes annotated to more specific terms (10):
CDK18, EGR2, IGF1, MAG, RNF10, RNF220, TMEM98, TNFRSF21, TPPP, ZNF488

Identifier: GO:0031641
Parent terms: is a regulation of cellular process; is a regulation of nervous system development
Regulates: regulates myelination
Child terms with annotated genes: negative regulation of myelination (2); positive regulation of myelination (9)
